Organism: Rattus norvegicus
Source: Gene Ontology annotations
Aspect: molecular function
Evidence codes: NAS non-traceable author statement

Genes annotated directly (1):
- Fxn (frataxin): enables, NAS PMID:15247478

Further genes annotated to more specific terms (14):
Park7, Glrx5, Atox1, Tf, Cox17, Glrx3, Sco2, Nubp1, Atp7a, Zng1a, Iscu, Ccs, Nubp2, Nubpl

GO term: metallochaperone activity
Binding to and delivering metal ions to a target protein.
Identifier: GO:0016530
Parent terms: is a molecular carrier activity
Child terms with annotated genes: copper chaperone activity (6); iron chaperone activity (2); iron-sulfur cluster chaperone activity (3); ATP-dependent FeS chaperone activity (3); zinc chaperone activity (1)
